Organism: Homo sapiens
Source: DisGeNET, all sources
Class: Acquired Abnormality

Score below 0.1, mostly text-mined (13):
- MAPT (microtubule associated protein tau)
- APP (amyloid beta precursor protein)
- TARDBP (TAR DNA binding protein)
- ACTB (actin beta)
- CASP6 (caspase 6)
- GSN (gelsolin)
- MAP2 (microtubule associated protein 2)
- UBB (ubiquitin B)
- DSTN (destrin, actin depolymerizing factor)
- RMDN1 (regulator of microtubule dynamics 1)
- RMDN3 (regulator of microtubule dynamics 3)
- SYBU (syntabulin)
- RMDN2 (regulator of microtubule dynamics 2)

Disease: Neuropil Threads
UMLS: C0521175
